DNA replication proofreading
Canis lupus familiaris, Gene Ontology annotations

Correction of replication errors by DNA polymerase using a 3'-5' exonuclease activity.

Identifier: GO:0045004
Parent terms: is a DNA repair; is a DNA-templated DNA replication maintenance of fidelity
Aspect: biological process
Evidence codes: IBA biological aspect of ancestor; IEA electronic annotation

Genes annotated directly (2):
- POLE (DNA polymerase epsilon, catalytic subunit): involved in, IBA; IEA
- POLG (DNA polymerase gamma, catalytic subunit): involved in, IEA
